nephrotic syndrome type 26
Caenorhabditis elegans, Alliance of Genome Resources disease annotations

A familial nephrotic syndrome characterized by onset of proteinuria in the first months or years of life that has material basis in homozygous or compound heterozygous mutation in the LAMA5 gene on chromosome 20q13.

Identifier: DOID:0061193
Synonyms: NEPHROTIC SYNDROME, IIA 26; NPHS26
Parent terms: is a autosomal recessive disease; is a familial nephrotic syndrome
Evidence codes: IEA electronic annotation

Associated genes (1):
- epi-1 (Laminin-like protein epi-1): implicated via orthology, IEA based on LAMA5 (Hsa), Lama5 (Mmu)
